# acetolactate synthase complex (GO:0005948)

Organism: Mus musculus
Source: miEAA, GO Annotations indirect mature

microRNAs (3):
mmu-miR-3971, mmu-miR-877-5p, mmu-miR-9-5p
